Organism: Homo sapiens
Source: Enrichr library Rummagene signatures
Set type: gene sets mined from supplementary tables of open-access papers
Resource: https://rummagene.com/

Labelled up (356):
SEPTIN7, H4C13, USP16, CHMP4C, ZNF136, SEMA3B, OR2A4, STING1, IMPDH1, PSMD5, TMEM245, STX3, BDP1, SMC4, RBM14-RBM4, ELF1, H4C8, ZNF486, NF1, AASDH, PSAT1, MRPL50, DEK, PLEKHA1, ZMYND19,
ZBTB26, ZNF322, SRFBP1, STX17, PRDM12, RIOK3, GALNT3, KLF3, CACUL1, ASPM, PPP6C, NOL8, ALG10B, RHOBTB3, SEMA6B, EMP1, SLC2A8, ID4, RRP12, FAM120A, TRIP10, RMI1, PRRG4, MVB12B, LIPA,
THUMPD3, ZFR, ETFB, SAPCD2, SKP2, BICD2, REXO4, CCNE1, PYGL, ZNF506, NAP1L4, FAM161A, MTA2, PGAP1, STOM, DDX31, PTPRK, ADNP2, PRMT3, URM1, CDH8, HNRNPH1, H4C11, CCN2, IFT38,
RASAL2, H4C14, MYO6, EXOC4, OTX1, CCDC18, TBL2, H4C16, H4C12, RAB14, CAPN2, TBL1XR1, FBXO45, PPP1CB, SINHCAF, BRCA2, ZNF735, ACTR6, STARD7, ATR, PHF6, H4C6, PHF5A, STMP1, TMEM38B,
ALG10, BAZ1B, CDCA7L, OPA1, KIAA0040, UFL1, ZNF679, ZBTB35, FKTN, POM121, PRKAG2, PPFIBP1, H4C2, DENND1A, ZBTB34, DESI2, DHTKD1, TAF1D, POLR2J3, ALAD, ERC1, HERPUD2, CEP57, KIFC1, H3C15,
SLC31A1, IGFBP3, HIP1R, CDCA8, PDCD7, ZCCHC9, FNBP1, CDYL, YWHAE, KLHDC7A, RFC4, MKI67, STRBP, FBXW11, RBM14, APTX, ATP6V1A, PITPNB, CENPF, RHBDD2, ADAM10, CAV2, NT5C3A, CTNNB1, UBE2G2,
POM121C, SENP6, PTPA, KRAS, H4C9, LY6E, MAP9, OR2A7, NFAT5, EPRS1, ZYX, TTF2, RABGAP1, SRPRA, EPHB4, SWT1, PKN2, CITED2, BBX, EIF2S3B, POLD3, EGFR, GTF3C4, F2R, TMEM268,
H3C14, TMEM106A, CSAD, PXDC1, WTAP, CHD4, IPO7, TRA2A, DTL, TINAGL1, ZNF880, PMM2, MED22, SETSIP, CDK11A, G2E3, SLC43A2, CTNNAL1, KCP, UGCG, TRIM16, SRPK2, CCND1, ITSN2, TMEM270,
EPHA2, SUSD4, MIS12, ISYNA1, SPOUT1, HM13, POLR2J2, ADAP1, CKMT1B, SREK1, GALNT12, PRPF4, TMEM250, ALCAM, SPTY2D1, KIF26A, TRIO, SMC6, DNPEP, UBAC1, NONO, CNN3, ELFN2, EEA1, AOPEP,
STEEP1, CKMT1A, ZNF644, CDC14C, MRI1, SLC44A1, RHOB, SRGAP1, LRP3, NR4A2, NAA35, SLTM, CHD2, INIP, TMEM38A, TXNRD1, MTRFR, SRPK1, CENPP, CNOT4, NAA15, NUCKS1, RDX, CYSRT1, GAS1,
RIMKLB, PIK3C2A, SET, H4C1, CDK11B, RGS17, MSMO1, POLR2J, SLC25A13, VRK2, CEP135, TRIM16L, GINS1, PRPF19, ARCN1, USP28, STEAP4, CAV1, RASEF, H4C15, IER5L, GRK4, H4C3, SND1, RABEPK,
CDK5RAP2, DAB2IP, GLG1, MARVELD3, RBBP8, CEP55, RAD51AP1, CDK1, ENTR1, IPPK, CDC14B, PLK2, FXYD3, EIF2S3, PVRIG, QKI, LARP7, ZNF12, HACD3, H4C4, EXOSC6, DMC1, GATAD1, PDCD4, PHPT1,
CEPT1, SUMF2, MEF2A, PHLDB2, GTF2I, KLF5, TCEANC2, TP53, EZH2, KNOP1, DHRS3, RUFY2, CCDC43, RND3, IQGAP3, CTNND1, ZNF722, IRX5, NKAPD1, MARK2, SASS6, CALR, CUL1, ATP2A2, H4C5,
WNT10A, EIF2AK2, GASK1A, SLC7A5, UBAP2, NCAPG2, RBM28, OLFML2A, H3C13, WDR70, AUTS2, NTMT1, PLOD3, NUBPL, SLC25A32, SNAPC5, IRX1, ASF1B, PDGFA, ACO1, S100A10, IARS1, NCS1, RAD23B, ADRB2,
PREPL, ARHGAP29, POM121B, PTGR1, NID2, HMGXB4

Gene set: PMC4607885-srep15293-s5.xls-T Vs C up-Unnamed 22
Study: PMC4607885
